C-type natriuretic peptide signaling pathway
Homo sapiens, Rat Genome Database Pathway Ontology annotations

The role of the C-type signaling pathway is not well established. The receptor for the C-type natriuretic peptide, unlike the receptors for the other two types of peptides, is non-guanylyl cyclase receptor that appears to couple to adenylyl cyclase inhibition/phospholipase C activation via Gi family of G-protein.

Identifier: PW:0000473
Parent terms: is a natriuretic peptide signaling pathway
Evidence codes: ISO sequence orthology; ISS sequence or structural similarity; TAS traceable author statement

Genes annotated directly (3):
- NPPC (natriuretic peptide C): TAS PMID:16537417; ISO PMID:15337698
- NPR3 (natriuretic peptide receptor 3): ISS PMID:15044621
- NPR2 (natriuretic peptide receptor 2): ISO PMID:16537417
